# AGGGACU

Organism: Gallus gallus
Source: miEAA, miRBase Seed family mature

microRNAs (2):
gga-miR-365-1-5p, gga-miR-365-2-5p
